microRNA set: negative regulation of peptidyl-threonine phosphorylation
Species: Homo sapiens
Database: miEAA, miRPathDB GO Biological process mature

microRNAs (7):
hsa-let-7c-3p, hsa-miR-1-3p, hsa-miR-185-5p, hsa-miR-196b-5p, hsa-miR-3201, hsa-miR-4791, hsa-miR-510-5p
